Organism: Caenorhabditis elegans
Source: Alliance of Genome Resources disease annotations
Evidence codes: IEA electronic annotation

Associated genes (1):
- lonp-1 (Lon protease homolog, mitochondrial): implicated via orthology, IEA based on LONP1 (Hsa), Lon (Dme)

Disease: CODAS syndrome
A syndrome characterized by developmental delay, and cerebral, ocular, dental, auricular, and skeletal anomalies that has material basis in homozygous or compound heterozygous mutation in LONP1 on 19p13.3.
Identifier: DOID:0111274
Synonyms: cerebral, ocular, dental, auricular, and skeletal anomalies syndrome; cerebral, ocular, dental, auricular, and skeletal syndrome; cerebral, ocular, dental, auricular, skeletal anomalies syndrome; cerebro-oculo-dento-auriculo-skeletal syndrome; LONP1-RELATED CONDITION
Parent terms: is a autosomal recessive disease; is a syndrome; is a osteochondrodysplasia; is a Congenital Hip Dislocation; is a Growth Disorders; is a Eye Abnormalities; is a Craniofacial Abnormalities; is a Tooth Abnormalities
